Immature reticulocyte fraction 30280 raw
Homo sapiens, Enrichr library UK Biobank GWAS v1

Set type: genes mapped to variants associated with a trait
Resource: https://www.ukbiobank.ac.uk/tag/gwas/

Genes (363):
ABCA1, ABCB6, ABTB3, ACLY, ACTBL2, ACTN1, AFDN, AIF1, AK5, AKAP11, ALDH2, ANGPT1, ANK1, ANP32B, ANTXRL, AP1B1, APBB1IP, APOE, ARFGEF2, ARHGAP27, ARHGAP42, ARID4A, ARK2N, ASCC2, ASXL2,
ATAD2B, ATG14, BAZ1A, BCL11A, BCL2L1, BCL2L11, BCL7C, BLVRB, BMP4, BNIP3L, BPGM, BRD4, BSN, BTG2, BZW2, C1orf105, C9orf153, CA1, CABLES2, CALM3, CAPN1, CAV1, CCDC12, CCDC40, CD226,
CD2AP, CD82, CDH3, CDIP1, CDYL2, CEBPA, CEP57L1, CHEK2, CHURC1-FNTB, CIT, CITED2, CNNM2, CNOT9, CNTN2, COMMD6, COX6A1, CPA1, CPA5, CPEB4, CSPG5, CTU2, CUL4A, DCAF1, DDX39A, DEMA1,
DENND2B, DHX16, DIDO1, DIP2B, DIPK1A, DLEU7, DNAJA3, DNAJC5, DNMT3A, DOCK3, DOK6, DUSP7, DYNLL1, ECE2, EHD4, EIF2AK1, EIF3CL, EIF4A3, EIF5, EIF6, EMID1, ERP29, FAAH2, FAM187B, FAM219A,
FAM222B, FAM76B, FANCA, FBXL20, FBXL22, FBXO34, FERMT3, FHDC1, FLNB, FNDC3B, FOXK2, FOXO3, FOXP1, FTO, FUCA1, GAS1, GFI1B, GINS1, GINS4, GIPC2, GLS, GMPR, GNRH1, GPALPP1, GPHN,
GPR158, GPX6, GRAMD1A, GYPB, H2BC7, H4C12, HBS1L, HBZ, HDAC7, HIC2, HIPK2, HK1, HLA-B, HMGCL, HNF1A, HORMAD2, HPDL, ID2, IER3, IFRD2, IKZF1, INPP5D, IRS1, ITGA1, ITGA4,
ITSN2, JAG1, JMJD1C, KANK2, KAT5, KCNG4, KCNJ15, KCTD9, KEL, KIF9, KIT, KLC2, KLF8, KLHL11, LARP1, LETM2, LFNG, LHFPL5, LINC01600, LRCH1, LTN1, LY86, MACO1, MAFB, MAP3K7CL,
MAP4, MAPT, MARCHF2, MARCHF3, MARCHF8, MAST2, MATR3, MAX, MED12, MEGF9, METAP2, MFSD2B, MIDEAS, MLXIPL, MRPL42, MTARC1, MYL2, MYO1D, MYOZ2, N4BP2L2, NATD1, NCOA4, NCOA7, NDOR1, NEK4,
NIM1K, NMBR, NNT, NOL4L, NRBF2, NSF, NT5C2, NUDT14, OBP2B, OR10Z1, OR2H2, OR2T3, OSM, P2RX4, PACS1, PALM2AKAP2, PCDHGA11, PCSK1, PCSK6, PDCD5, PELO, PFAS, PFKFB4, PGS1, PHYKPL,
PIEZO1, PIK3R3, PKLR, PLEK2, PLIN4, PLPP3, PLTP, PLXND1, PMM1, POLR2A, PPIF, PPT2, PRDM16, PRKAA1, PRL, PRMT5, PRRC2A, PRSS16, PRSS46P, PRTFDC1, PSMB5, PSMC3, PSMD2, PTDSS2, PTPN11,
PTPRA, QRICH1, R3HDM4, RASA2, RBM38, RCL1, RCOR1, REEP3, RHCE, RHOBTB3, RHOF, RICTOR, RIMKLB, RIOK3, RMND5A, RND3, RNF10, RPH3A, RPL29, RPS18, RPS8, RYBP, SCD5, SEM1, SEPTIN9,
SERPINA1, SETD1A, SFMBT1, SGPP1, SH2B3, SHISA5, SIPA1, SIRPA, SLC12A2, SLC14A1, SLC22A16, SLC22A5, SLC30A10, SLC44A2, SLC45A4, SLFN12L, SLFN14, SMIM1, SMOX, SPECC1, SPHK1, SPHK2, SPIN3, SPIRE2, SPMIP2,
SPON2, SPTA1, SRPK1, SSR1, ST6GAL1, STAB1, STRN, STX7, STXBP6, SUFU, TBC1D10A, TENT5C, TESK2, TEX264, TEX28, TFR2, TFRC, THRB, TLN2, TMCC2, TMEM120B, TMEM235, TMEM72, TMPRSS6, TNS1,
TNS2, TNS3, TOMM20, TPX2, TRAF4, TRAFD1, TRIM27, TRIM31, TRIM58, TRPS1, TSEN2, U2SURP, UBAP2, UBASH3B, UBE2E3, UBQLN2, UQCR10, USP34, USP48, USP9X, VWA8, WDR5, WIPI1, WIPI2, WNK1,
YWHAZ, ZBTB35, ZBTB40, ZC3HAV1L, ZCCHC24, ZEB2, ZFAND6, ZFP36L2, ZKSCAN5, ZNF217, ZNF878, ZSCAN9, ZXDA
